# Fatigue

Organism: Rattus norvegicus
Source: Rat Genome Database disease ontology annotations
Evidence codes: IEP expression pattern; ISO sequence orthology

The state of weariness following a period of exertion, mental or physical, characterized by a decreased capacity for work and reduced efficiency to respond to stimuli.

Genes annotated directly (52):
- Runx1 (RUNX family transcription factor 1): ISO from ClinVar PMID:30990344
- Colq (collagen like tail subunit of asymmetric acetylcholinesterase): ISO from ClinVar PMID:10665486
- Gata4 (GATA binding protein 4): ISO from ClinVar PMID:28492532
- Kcna1 (potassium voltage-gated channel subfamily A member 1): ISO from ClinVar PMID:23349320
- Col4a1 (collagen type IV alpha 1 chain): ISO from ClinVar PMID:17078022
- Zfyve26 (zinc finger FYVE-type containing 26): ISO from ClinVar PMID:18394578
- Tspear (thrombospondin-type laminin G domain and EAR repeats): ISO from ClinVar PMID:22678063
- Scnn1g (sodium channel epithelial 1 subunit gamma): ISO from ClinVar PMID:12473862
- Tgfbr2 (transforming growth factor, beta receptor 2): ISO from CTD PMID:16885183
- Dync2i1 (dynein 2 intermediate chain 1): ISO from ClinVar PMID:25741868
- Tk2 (thymidine kinase 2): ISO from ClinVar PMID:12682338
- Abcc9 (ATP binding cassette subfamily C member 9): ISO from ClinVar PMID:22608503
- Bap1 (BRCA1 associated deubiquitinase 1): ISO from ClinVar PMID:25741868
- Pten (phosphatase and tensin homolog): ISO from ClinVar PMID:21828076
- Raf1 (Raf-1 proto-oncogene, serine/threonine kinase): ISO from ClinVar PMID:17603482
- Polg (DNA polymerase gamma, catalytic subunit): ISO from ClinVar PMID:26467025
- Epo (erythropoietin): ISO from CTD PMID:18695134
- Spop (speckle type BTB/POZ protein): ISO from ClinVar PMID:25741868
- Mks1 (MKS transition zone complex subunit 1): ISO from ClinVar PMID:16415886
- Afg3l2 (AFG3 like matrix AAA peptidase subunit 2): ISO from ClinVar PMID:20725928
- Cntn1 (contactin 1): ISO from ClinVar PMID:28492532
- Alx4 (ALX homeobox 4): ISO from ClinVar PMID:19692347
- Fbn2 (fibrillin 2): ISO from ClinVar PMID:17576681
- Sdha (succinate dehydrogenase complex flavoprotein subunit A): ISO from ClinVar PMID:22974104
- Scn5a (sodium voltage-gated channel alpha subunit 5): ISO from ClinVar PMID:15840476
- Tgfb2 (transforming growth factor, beta 2): ISO from ClinVar PMID:25046559
- Rtn2 (reticulon 2): ISO from ClinVar PMID:25741868
- Syne1 (spectrin repeat containing nuclear envelope protein 1): ISO from ClinVar PMID:25741868
- Qrich1 (glutamine-rich 1): ISO from ClinVar PMID:25741868
- Sod1 (superoxide dismutase 1): ISO from CTD PMID:28123103
- Pus7 (pseudouridine synthase 7): ISO from ClinVar PMID:25741868
- Abcg8 (ATP binding cassette subfamily G member 8): ISO from ClinVar PMID:11099417
- Comt (catechol-O-methyltransferase): severity, ISO PMID:21898113
- Cp (ceruloplasmin): ISO from ClinVar PMID:16629161
- Deaf1 (DEAF1 transcription factor): ISO from ClinVar PMID:25741868
- Ptpn11 (protein tyrosine phosphatase, non-receptor type 11): ISO from ClinVar PMID:11704759
- Mpo (myeloperoxidase): ISO from ClinVar PMID:15108282
- Aaas (aladin WD repeat nucleoporin): ISO from ClinVar PMID:11159947
- Tnfrsf1b (TNF receptor superfamily member 1B): ISO PMID:12140350
- Apob (apolipoprotein B): ISO from ClinVar PMID:10388479
- Cdk13 (cyclin-dependent kinase 13): ISO from ClinVar PMID:25741868
- Pura (purine rich element binding protein A): ISO from ClinVar PMID:25741868
- Vps13d (vacuolar protein sorting 13 homolog D): ISO from ClinVar PMID:25741868
- mt-Atp6 (ATP synthase 6, mitochondrial): ISO from ClinVar PMID:19626676
- Tnfrsf10b (TNF receptor superfamily member 10b): ISO from CTD PMID:19652058
- Tbck (TBC1 domain containing kinase): ISO from ClinVar PMID:25741868
- Col5a1 (collagen type V alpha 1 chain): ISO from ClinVar PMID:25741868
- Alad (aminolevulinate dehydratase): IEP PMID:17204241
- Cacna1s (calcium voltage-gated channel subunit alpha1 S): ISO from ClinVar PMID:25741868
- F11 (coagulation factor XI): ISO from ClinVar PMID:15026311
- Alpl (alkaline phosphatase, biomineralization associated): ISO from ClinVar PMID:10332035
- Cyc1 (cytochrome c-1): ISO from ClinVar PMID:28492532

Genes annotated directly: ISO from ClinVar (16):
- Actg1 (actin, gamma 1)
- Ank3 (ankyrin 3)
- Arid1b (AT-rich interaction domain 1B)
- Atp13a2 (ATPase cation transporting 13A2)
- Coq8b (coenzyme Q8B)
- Dnmt3a (DNA methyltransferase 3 alpha)
- Flna (filamin A)
- Kdm5b (lysine demethylase 5B)
- mt-Co1 (cytochrome c oxidase I, mitochondrial)
- Nfasc (neurofascin)
- Puf60 (poly-U binding splicing factor 60)
- Tcf20 (transcription factor 20)
- Trmt10c (tRNA methyltransferase 10C, mitochondrial RNase P subunit)
- Trrap (transformation/transcription domain-associated protein)
- Unc80 (unc-80 subunit of NALCN channel complex)
- Zbtb18 (zinc finger and BTB domain containing 18)

Further genes annotated to more specific terms (1):
Serpina6

Identifier: DOID:9006617
Synonyms: Lassitude
Parent terms: is a Signs and Symptoms
Child terms with annotated genes: corticosteroid-binding globulin deficiency (1)
